Structure: adult fruitless vAB3 (male) neuron
Species: Drosophila melanogaster
Database: Alliance of Genome Resources curated wild-type expression
Description: Adult male fruitless neuron with its cell body in the ventral abdominal neuromere and arbors in the vicinity of the fore-, mid- and hindleg afferents (Yu et al., 2010). It has an ascending axonal projection that innervates the subesophageal zone (SEZ) and lateral protocerebrum (Yu et al., 2010). Its SEZ arbors are located more ventrally than those of the female equivalent (Yu et al., 2010).
Identifier: FBbt:00110852
Synonyms: male vAB3 neuron
Parent terms: is a adult fruitless vAB3 neuron; part of male organism

Genes expressed here (2):
- fru (fruitless): (adult stage, immunohistochemistry) PMID:24440391; (adult stage, in situ reporter) PMID:24440391
- Abd-B (Abdominal B): (adult stage, in situ reporter) PMID:26279475
